Organism: Homo sapiens
Source: Enrichr library Elsevier Pathway Collection
Set type: genes taking part in a curated pathway
Resource: http://www.transgene.ru/disease-pathways/

Genes (41):
IL2RG, IL2, SOS1, HLA-DQA1, FOXP3, ZAP70, JAK3, CD3G, LAT, PTPRC, FOS, FCER1G, NFKBIA, CD3D, PRKCQ, IL2RB, GRB2, LCK, MAP2K1, STAT5A, TRA, CARD11, CD247, CD4, JUN,
BCL10, MAP2K2, MAPK1, MAP3K7, JAK1, HLA-DQB1, CD3E, FYN, MALT1, ITPR1, TRB, TRAF6, RAF1, MAPK3, IL2RA, PLCG1

Gene set: Peripheral Tolerance to Autoantigens Recession in Diabetes Mellitus Type 1
